regulation of catalytic activity
Nakaseomyces glabratus CBS 138, Gene Ontology annotations

Any process that modulates the activity of an enzyme.

Identifier: GO:0050790
Synonyms: regulation of enzyme activity
Parent terms: is a regulation of molecular function
Child terms with annotated genes: positive regulation of catalytic activity (9); negative regulation of catalytic activity (1); regulation of hydrolase activity (10); regulation of transferase activity (15)
Aspect: biological process
Evidence codes: IEA electronic annotation

Genes annotated directly (2):
- CAGL0L08008g: acts upstream of or within, IEA
- CAGL0M03305g: acts upstream of or within, IEA

Further genes annotated to more specific terms (25):
CAGL0K12452g, PHO81, CAGL0J06336g, PHO80, CAGL0H08998g, CAGL0E05918g, CAGL0J09328g, CAGL0M09999g, CAGL0M02079g, CAGL0B01331g, CAGL0L10648g, CAGL0M12342g, CAGL0J10846g, CAGL0H00891g, CAGL0I05852g, PHO4, CAGL0I07051g, CAGL0A00605g, CAGL0L06578g, CAGL0I07909g, CAGL0K06369g, CAGL0J10428g, CAGL0I02772g, CAGL0F07337g, CAGL0E02233g
